Set: hsa-miR-4762-5p
Species: Homo sapiens
Database: Harmonizome dataset TargetScan Predicted Nonconserved microRNA Targets
Link: http://www.targetscan.org/cgi-bin/targetscan/vert_70/targetscan.cgi?mirg=hsa-miR-4762-5p
Set type: microRNA
Association: target gene-microRNA associations predicted using nonconserved miRNA seed sequences
Measurement: association by computational motif search

Genes (446):
PAFAH2, CLDN16, LDB3, NALCN, DDX1, DNAJC24, FFAR4, QKI, ACOT13, ODAM, ADHFE1, ATG5, ABCC8, GPR75, NAA50, ZNF606, DOCK11, GDAP2, SIPA1L2, TMX4, SFMBT1, TRNT1, YIF1A, RAG1, COQ2,
ADAM17, SCLT1, UTY, CD302, AOX1, PAXIP1, C14orf39, LY75-CD302, TRIM59, DPP9-AS1, COL10A1, ADH7, ANK3, PPP5D1P, C2CD5, PRKG1, CCNG1, YME1L1, PRCP, KCNJ15, DEK, DNAJC25, TMEM245, FBXO33, EDIL3,
SNRNP27, RPE, RNF111, RNF212, DNAJB14, ALDOB, FAT1, NIN, CCDC170, CHRNA7, DTNBP1, C1GALT1, SOSTDC1, ZNF449, SERPINB7, MTCH1, NLRP4, PEX2, FOXN2, RTCA, PTBP3, PHYHIPL, CKAP2, SMIM14, SYBU,
TRIM31, ZNF177, RFTN2, ZNF559-ZNF177, ARMC8, BRMS1L, SGCB, RMDN2, PURG, DOLK, TSPAN8, CHMP2A, SIKE1, RHCE, RANBP3L, CCDC172, SAXO6, SNTN, TAFA2, PCDH11Y, IDI1, ANXA8L1, RIMKLB, KCNIP4, NBPF14,
RAD51, ATG16L1, NOL10, KCNC4, TLCD5, ANP32E, OPCML, THOC7, PCDH11X, DDX20, HNRNPK, PTCD2, RBM8A, ADAM28, ZNF699, YIPF6, DNAJC16, FGF19, BIVM, TUBB1, INSIG1, PAQR4, LRRC2, NDUFA5, CENPK,
ALG13, ANXA8, TMEM167A, HGSNAT, BNC1, PPP1R3C, WDR33, NBPF15, PRSS38, ACVR1, COMMD6, ZNF135, TM2D1, TRIM52, SPOCK2, CLEC4D, TXLNB, ASB9, CREG2, ENPP5, MRPS18C, ATP5MGL, C8orf48, MRPL50, CCDC73,
LEPR, TBC1D9, RAP2C, ACAA2, SIGMAR1, UTP14C, WTIP, RNF144A, SETD3, KCNQ5, MICU2, NUDT21, REG4, TMEM214, NHLRC3, RETREG1, DENND6A, IAPP, KRTAP4-6, TRPC5OS, MYC, CADPS2, MRPL9, TARDBP, ATP5MG,
NCBP2, SP100, LRRC57, RPAIN, CALML4, NMD3, DMRT1, RPL22, PCSK7, PPP1R21, BRIP1, PRTG, CAAP1, RESP18, GABRA2, SP8, NKX3-2, ZNF792, CNTNAP3B, SHQ1, HPS5, MTF2, ENPP2, ZCRB1, NQO1,
LCA5, NEK11, TTC33, NBPF11, TRIM48, TMPRSS11E, KCNJ10, ZBTB1, C4orf33, ZC3H4, SLC38A1, SLC35F6, PM20D1, LANCL2, TCF21, MIA2, PHF3, THAP1, SCO1, CIP2A, ERLIN2, SELENOS, PSMG4, SPRTN, TBC1D15,
ZNF354C, GDE1, ARID4B, NAA16, SLC25A16, ATP13A4, HOXD1, KCNIP3, EXOSC8, ARFIP1, LOC100507462, HCFC2, RBM46, DNAJC25-GNG10, GNG10, ERO1A, NEK1, N4BP2L1, ADGRG7, TCP10L2, PTAR1, TRIAP1, PCNT, PRMT3, FBXO38,
TNFRSF11B, TAPT1, MYO5B, ASB15, XPNPEP3, FCRL2, KPNA1, CFAP276, ZNF546, RBMX2, CXCL11, VAMP3, CDH19, CYP2C18, AQP6, VPS41, KLF10, SYNJ2BP, NANOS1, SMARCAD1, CARD8, PIGZ, PRDM2, ACSBG2, HMGN1,
LSMEM1, ZNF304, MIS12, HTATSF1, GATM, C3orf38, PPP6C, PITHD1, ZFAND4, POU4F2, MRPS30, KLK3, TPM3, SH3TC2, ARMH4, SENP5, PLEKHA8, PCDH8, B3GALNT1, KBTBD3, FAM151B, MDC1, HINT3, LAMA4, PASK,
B2M, SPINK2, PRKAG2, PARP8, SOD1, WWC2, TMEM135, PTGR2, CFAP97, MKNK1, FBXO43, CAPN2, CDK1, COL4A6, CD69, LITAF, PITPNB, NDUFAF4, MFF, SLCO6A1, AK9, PKN2, IER5L, RIOX2, C3orf52,
STX5, DTX3L, CCDC28A, SUSD4, CUX1, MRPS16, BECN1, DCAF8L1, SALL3, SLC26A6, CMPK1, NSD3, KIAA0319, PER2, TMEM131, ESM1, SQLE, GPM6A, TRIT1, SPRED1, CCL7, MS4A12, MAL2, MYRIP, RAD51B,
RNF11, SELENOP, LANCL3, SCIN, PLAGL1, VPS13A, CRISP3, SERTM1, PLA2G4D, MYSM1, OSTM1, ZNF514, SWT1, WNK3, NCAM2, LUZP1, TAFA4, MAP2K6, PRPSAP2, TOPBP1, SHOC1, SECISBP2, NMNAT3, ZC4H2, STX2,
LGI2, PDE7A, ENKUR, UQCRB, POGLUT3, DROSHA, CLEC2D, ATL2, FAM171A1, PTX3, SFR1, FBXO30, LRRC8D, ARHGAP11A, CCDC15, PROCR, PRR5L, ZDHHC2, CMTR2, RNF13, ZNF501, DUSP16, CMTM4, AGBL4, ZNF623,
AMN1, PMP2, AEBP2, RRM2B, FRMD6, LYRM1, HGD, SPTY2D1, ASPH, PLEKHB1, TRAM1, RFX4, INTS2, COPS2, C9orf72, NDUFAF5, GUCY1A1, TRA2B, FAM120A2P, ZSCAN31, RGS18, PRICKLE1, LYST, ELP5, ZBED1,
SCOC, CDK19, PABIR2, ACER3, PBRM1, ZNF33A, CCDC85A, PCMTD1, COPS3, FN1, ABCD2, PTPRM, SCP2, DOCK4, NUDT5, PPARGC1A, NUDT10, NCBP3, GGCT, HSD17B12, C7orf57
